Organism: Mus musculus
Source: miEAA, miRBase Chromosomes precursor

microRNAs (36):
mmu-let-7a-1 mmu-let-7d mmu-let-7f-1 mmu-mir-12184 mmu-mir-1271 mmu-mir-1896 mmu-mir-1904 mmu-mir-1983 mmu-mir-23b mmu-mir-24-1 mmu-mir-27b mmu-mir-3074-1 mmu-mir-3961 mmu-mir-449a mmu-mir-449b mmu-mir-449c mmu-mir-466f-4 mmu-mir-466i mmu-mir-5124a mmu-mir-5624 mmu-mir-582 mmu-mir-6368 mmu-mir-6369 mmu-mir-682 mmu-mir-683-1
mmu-mir-683-2 mmu-mir-692-3 mmu-mir-6942 mmu-mir-6943 mmu-mir-6944 mmu-mir-6945 mmu-mir-713 mmu-mir-7a-1 mmu-mir-874 mmu-mir-9-2 mmu-mir-9b-2

microRNA set: Chromosome 13
